Organism: Homo sapiens
Source: Harmonizome dataset CTD Gene-Chemical Interactions
Set type: chemical
Association: gene-chemical associations by manual literature curation
Measurement: association by literature curation

Genes (20):
AHR, CASP3, CASP9, CCND1, CTNNB1, CYP1A1, CYP1A2, CYP1B1, FOS, JUP, MAP3K5, MAPK1, MAPK3, NFE2L2, NFKB1, NQO1, PARP1, PCNA, PTGS2, TCF4

Set: NCX 4040
Link: http://ctdbase.org/detail.go?type=chem&acc=C498045
